# ptosis

Organism: Caenorhabditis elegans
Source: Alliance of Genome Resources disease annotations
Evidence codes: IEA electronic annotation

An eye disease characterized by the drooping or falling of the upper or lower eyelid.

Associated genes (5):
- ben-1 (Tubulin beta chain): implicated via orthology, IEA based on TUB2 (Sce)
- mec-7 (Tubulin beta-1 chain): implicated via orthology, IEA based on TUB2 (Sce)
- tbb-1 (Tubulin beta chain): implicated via orthology, IEA based on TUB2 (Sce)
- tbb-2 (Tubulin beta-2 chain): implicated via orthology, IEA based on TUB2 (Sce)
- tbb-4 (Tubulin beta-4 chain): implicated via orthology, IEA based on TUB2 (Sce)

Further genes annotated to more specific terms (8):
dpy-22 act-2 nte-1 act-5 nte-2 act-4 act-1 ceh-17

Identifier: DOID:0060260
Synonyms: blepharoptoses; blepharoptosis; drooping eyelid; Eyelid Ptoses; eyelid ptosis
Parent terms: is a eyelid disease
Child terms with annotated genes: Baraitser-Winter syndrome (4); Ohdo syndrome (1); congenital fibrosis of the extraocular muscles 2 (1); Oliver-McFarlane syndrome (2)
